# negative regulation of adaptive immune response

Organism: Bos taurus
Source: Gene Ontology annotations
Aspect: biological process
Evidence codes: IEA electronic annotation; ISS sequence or structural similarity

Any process that stops, prevents, or reduces the frequency, rate, or extent of an adaptive immune response.

Genes annotated directly (1):
- ALOX15 (arachidonate 15-lipoxygenase): involved in, ISS; IEA

Further genes annotated to more specific terms (28):
ASCL2, BCL6, C4BPA, CD274, CD46, CD69, CD80, FOXJ1, FOXP3, IL27RA, IL33R, IL4I1, JAK3, KLRD1, LAG3, LOC616002, LOXL3, MAPK3, NCKAP1L, PDCD1, PTPRC, RC3H1, RC3H2, SMAD7, TBX21,
UFL1, USP5, ZC3H12A

Identifier: GO:0002820
Synonyms: down regulation of adaptive immune response; down-regulation of adaptive immune response; downregulation of adaptive immune response
Parent terms: is a regulation of adaptive immune response; is a negative regulation of immune response
Regulates: negatively regulates adaptive immune response
Child terms with annotated genes: negative regulation of adaptive immune response based on somatic recombination of immune receptors built from immunoglobulin superfamily domains (28)
